# Derlin-1-VIMP complex

Organism: Homo sapiens
Source: Gene Ontology annotations
Aspect: cellular component
Evidence codes: IBA biological aspect of ancestor; IDA direct assay

A protein complex containing, in mammals, Derlin-1 and VCP-interacting membrane protein (VIMP). The complex links the p97/VCP-containing ATPase complex with Derlin-1 during translocation of protein substrates from the endoplasmic reticulum to the cytosol for degradation by the cytosolic proteasome.

Genes annotated directly (2):
- DERL1 (derlin 1): part of, IDA PMID:15215856
- SELENOS (selenoprotein S): part of, IDA PMID:15215856; IBA

Identifier: GO:0036502
Synonyms: Derlin-1/VIMP complex
Parent terms: is a membrane protein complex; is a endoplasmic reticulum protein-containing complex; part of endoplasmic reticulum membrane
